zinc ion import into lysosome (GO:0140916)
Homo sapiens, miEAA, GO Annotations indirect mature

microRNAs (9):
hsa-miR-335-5p, hsa-miR-4731-5p, hsa-miR-5089-5p, hsa-miR-5589-5p, hsa-miR-619-5p, hsa-miR-6506-5p, hsa-miR-6511b-5p, hsa-miR-6807-5p, hsa-miR-6811-5p
